Compound: RU 24213
Species: Homo sapiens
Database: Probes & Drugs

Targets (5):
- DRD2 (dopamine receptor D2): cellular pActivity 7.3
- DRD3 (dopamine receptor D3): cellular pActivity 7.96
- OPRD1 (opioid receptor delta 1): cellular pActivity 5.43
- OPRK1 (opioid receptor kappa 1): biochemical pActivity 7.24; cellular pActivity 7.7
- OPRM1 (opioid receptor mu 1): cellular pActivity 6.23
